# Ehlers-Danlos syndrome spondylodysplastic type 3

Organism: Xenopus tropicalis
Source: Alliance of Genome Resources disease annotations
Evidence codes: IEA electronic annotation

An Ehlers-Danlos syndrome that has material basis in homozygous mutation in the zinc transporter gene SLC39A13 on chromosome 11p11 and that is characterized by short stature, hyperelastic skin and hypermobile joints, protuberant eyes with bluish sclerae, finely wrinkled palms, and characteristic radiologic features.

Associated genes (1):
- slc39a13 (solute carrier family 39 (zinc transporter), member 13): implicated via orthology, IEA based on SLC39A13 (Hsa)

Identifier: DOID:0080739
Synonyms: EHLERS-DANLOS SYNDROME, SPONDYLOCHEIRODYSPLASTIC TYPE; SCD-EDS; SCDEDS; SLC39A13-RELATED CONDITION; spondylocheirodysplasia, Ehlers-Danlos syndrome-like
Parent terms: is a Ehlers-Danlos syndrome; is a osteochondrodysplasia
